Organism: Caenorhabditis elegans
Source: WormEnrichr library GO Biological Process AutoRIF Predicted zscore
Set type: genes predicted for the term from their co-expression with genes already linked to it

Genes (200):
aex-3, afd-1, ama-1, apa-2, apc-17, attf-3, B0198.3, B0511.12, bltp-2, bug-1, C06B8.7, C24A8.6, C34F6.10, cam-1, camt-1, cbp-1, cdh-1, cdh-4, cfi-1, chd-3, chd-7, che-3, cls-3, cmtr-1, cnt-2,
coh-1, crb-1, cst-2, daf-2, daf-3, daf-4, daf-5, daf-8, ddr-2, dep-1, dgk-1, dgk-3, dgk-4, din-1, dip-2, dnbp-1, dpy-21, dyn-1, dys-1, egl-10, egl-19, egl-2, egl-8, epg-5, F09E5.10,
F25F8.1, F28C1.3, F32B5.7, F39C12.1, F46H5.4, F54B3.1, F54C8.6, fln-2, fmil-1, fnip-2, frl-1, gbb-1, gck-4, gei-8, gfrl-1, gogo-1, grk-2, hda-4, hecd-1, hgap-2, hpo-11, jac-1, jip-1, jnk-1, K09F5.6,
kpc-1, let-363, let-526, let-765, lin-13, lin-14, lin-17, lin-59, lpd-3, lrk-1, lrp-2, lst-6, M02E1.1, madd-2, magi-1, magu-1, max-1, mca-3, mig-38, mpz-1, mrck-1, myrf-2, nca-2, nhl-2, nhr-119,
nlr-1, nrx-1, nurf-1, olrn-1, osm-1, osm-3, pac-1, pad-1, par-1, pezo-1, phka-1, phkb-1, pis-1, plc-1, pld-1, plx-1, plx-2, pmr-1, pqn-41, pqn-87, prp-8, ptp-1, ptp-3, qui-1, R04E5.8,
rbc-1, rbc-2, rga-9, rig-1, rig-4, rpi-2, rpm-1, rpoa-1, sam-10, sax-7, sdc-3, sea-2, sel-2, set-16, shn-1, slo-1, sma-1, sma-9, smg-1, snrp-200, spc-1, ssl-1, sup-37, syd-1, syg-1,
T04C9.1, T24B8.7, tbc-11, ten-1, tftc-1, tln-1, toe-4, tol-1, tra-2, trpp-9, trr-1, tub-2, twk-2, ubr-4, unc-10, unc-103, unc-13, unc-16, unc-2, unc-26, unc-31, unc-33, unc-34, unc-40, unc-44,
unc-51, unc-53, unc-70, unc-73, unc-79, vab-1, vab-10, vps-11, vps-13D, vps-50, wdfy-3, Y39G10AR.11, Y43F8C.3, Y50D7A.8, Y54G2A.26, Y60A3A.11, Y64G10A.7, Y71H2B.8, Y75B8A.13, Y75B8A.19, Y75B8A.6, Y79H2A.3, zfh-2, zfp-1, zoo-1

Set: RNA interference (GO:0016246)
